Gene list: MEGESTROL ACETATE
Species: Homo sapiens
Database: Harmonizome dataset DGIdb Drug Targets 2026
Description: A steroid ester that has formula C24H32O4. (Chemical Entities of Biological Interest Ontology, CHEBI_6723)
Link: https://dgidb.org/results?searchType=drug&searchTerms=MEGESTROL ACETATE
Set type: drug
Association: protein-drug associations by data aggregation and curation
Measurement: association by data aggregation

Genes (8):
IL15, KLK3, IL2RA, PGR, NPSR1, ABCB1, NFE2L2, AR
